# RBFOX2

Organism: Homo sapiens
Source: Harmonizome dataset Pathway Commons Protein-Protein Interactions
Set type: interacting protein
Association: protein-protein associations from low-throughput or high-throughput protein-protein interaction data
Measurement: association by data aggregation

RNA binding protein, fox-1 homolog (C. elegans) 2. This gene is one of several human genes similar to the C. elegans gene Fox-1. This gene encodes an RNA binding protein that is thought to be a key regulator of alternative exon splicing in the nervous system and other cell types. The protein binds to a conserved UGCAUG element found downstream of many alternatively spliced exons and promotes inclusion of the alternative exon in mature transcripts. The protein also interacts with the estrogen receptor 1 transcription factor and regulates estrogen receptor 1 transcriptional activity. Multiple transcript variants encoding different isoforms have been found for this gene. [provided by RefSeq, Jul 2008] (NCBI Entrez Gene Database, 23543)

Genes (525):
ABCA1, ABCA9, ABCB1, ABL1, ABRA, ACACA, ACACB, ACTC1, ACTR1A, ADAMTS20, ADNP, AGK, AGPAT1, AHNAK, AHNAK2, AIFM2, AJAP1, ALPK3, ALYREF, ANAPC10, ANLN, ANXA2, AP3B1, AP4B1, APH1A,
ARCN1, ARFGAP1, ARG1, ARID4B, ARID5B, ARL1, ARL8B, ASF1A, ASH2L, ATM, ATN1, ATP5F1C, ATP5PO, ATP6V1D, ATXN1, ATXN1L, BACH1, BAHCC1, BCAS2, BCL7C, BET1, BICRA, BMI1, BPTF, BRD10,
BRD7, BRWD1, BUB1, C1orf35, C4A, CACNA1G, CAD, CALCOCO2, CALD1, CAMSAP3, CAVIN3, CBFB, CCDC59, CCM2L, CDC23, CDC26, CDC42, CDC42EP1, CDK2, CDK5RAP2, CDV3, CELF2, CENPV, CEP170, CEP55,
CFAP91, CFL1, CHAF1A, CHAF1B, CKAP4, CLASP1, CLEC11A, CLSTN1, CNOT11, CNOT12, CNOT4, CNTN5, COA5, COL1A1, COX5B, CPSF1, CPSF2, CPSF6, CROCC, CSE1L, CSF1, CSMD2, CTBP1, CTNNB1, CTPS1,
CTR9, CUL2, CUL3, CYBA, CYP2U1, DACT1, DAZAP1, DAZAP2, DDX24, DDX47, DDX5, DDX51, DEDD2, DENND3, DENND6B, DES, DHX58, DIP2B, DIRAS2, DMRTB1, DNAH8, DNAJA2, DNAJB12, DNAJC9, DPM1,
DUSP15, DYNC1LI1, DYNLL2, DYNLRB1, EHHADH, ELAVL1, ELAVL2, ELFN1, EP400, EPC1, ERBIN, ERP44, ESR1, ESR2, ESS2, ETV3, ETV6, EXOSC1, FAF2, FAM117B, FANCM, FASTKD1, FERMT3, FIP1L1, FIS1,
FLNA, FLYWCH1, FN1, FOSL2, FOXC2, FRMD6, FRMPD4, FZD10, FZR1, GABRR1, GATAD2A, GCN1, GEMIN5, GFAP, GFPT1, GIPC1, GLIS2, GNL3L, GPR158, GPSM2, GSK3B, GSTP1, GTF2A1L, GTF3C4, GTSE1,
H1-1, H1-3, H2AC4, H2AZ1, H2BC14, H3-3A, HADHB, HCFC2, HEY1, HIKESHI, HIRA, HK1, HMGB1, HMMR, HNRNPA1, HNRNPAB, HNRNPC, HNRNPF, HNRNPH2, HNRNPK, HOXA10, HOXA9, HOXB5, HOXB9, HOXC8,
HOXC9, HSD17B4, HSP90AA1, HSPB1, IER3IP1, IGF2BP2, IL16, IL1B, IMMT, INSM1, IPO5, ITGAL, JUN, KALRN, KANK2, KARS1, KCNG3, KHDRBS1, KIAA0319, KIF12, KIF20B, KLF10, KLF16, KMT2A, LBX2,
LCN12, LDHB, LENG1, LGALS1, LGALS7B, LIMS1, LOX, LRP1B, LSM14A, LSM2, LUZP1, MAGEB10, MAGI1, MAP1A, MAP3K1, MAP3K5, MAP3K7, MAP7D1, MAP7D2, MARCKS, MARK2, MAST4, MATN4, MAX, MAZ,
MCF2L2, MCM4, MCTP2, MED12L, MED30, MED7, MED8, MFHAS1, MIB1, MIDEAS, MKI67, MRGBP, MRPL14, MRTFA, MSANTD4, MSX1, MTRF1, MUC3A, MUC5AC, MYC, MYH10, MYL12A, MYL6, MYO18A, MYO1D,
MZT2B, NACA, NAIP, NAV3, NCOR1, NCOR2, NEFM, NFIL3, NOMO2, NPC1L1, NPR1, NPTX2, NR2E3, NRDC, NUP155, NUP50, NUP98, OBSCN, OPHN1, OTUD4, PADI2, PALD1, PCBP2, PDCD6, PDCD7,
PDHA2, PDLIM4, PDS5B, PFDN2, PGD, PHF20, PHF6, PITX2, PKM, PLA2G4A, PLEKHH1, PLOD2, PLS3, PML, POLG, POLR2A, POLR3A, POLR3D, POP4, PPA2, PPIL1, PPIP5K2, PPP2R3B, PRC1, PREX2,
PRG4, PRKAR1B, PRMT1, PRPF19, PRPF31, PRR11, PRRC2A, PSMA3, PSMC1, PSMD2, PSMF1, PTBP1, PTBP3, QKI, QPCTL, RAB10, RAB11FIP5, RAB1A, RAB23, RAB8B, RABAC1, RAC3, RAD50, RAE1, RAG1,
RALGAPA1, RAN, RBFA, RBFOX1, RBM10, RBM22, RBM23, RBM39, RBM42, RBPMS, RCBTB1, RER1, RERE, RFX7, RHOXF2, RIMS2, RNPC3, RPA1, RPA2, RPA3, RPL11, RPL26L1, RPL30, RPL35A, RPL38,
RPP30, RPRD1A, RPRD2, RPS10, RPS11, RPS14, RPS16, RPS19BP1, RPS2, RPS21, RPS27, RPS27L, RPS28, RPS4X, RPS7, RRM1, RRP1B, RUNX1, RUNX2, SACK1D, SACS, SAMD9L, SBNO2, SDF4, SDHA,
SEC11C, SEC16A, SEC24B, SEPTIN9, SERPINE1, SERPINH1, SETX, SF3A1, SF3B5, SGO2, SH3RF1, SHANK2, SHE, SIPA1L3, SKA3, SLC25A10, SMARCA5, SMARCB1, SMC6, SMN2, SMTN, SMYD4, SNAP29, SNRNP35, SNRPA,
SNRPC, SNRPD2, SNRPE, SNRPF, SNX19, SNX3, SPATA31H1, SPECC1L, SQOR, SRI, SRP19, SSBP1, SSRP1, ST6GALNAC6, SUCLG1, SUCLG2, SYNE1, TAF15, TAF2, TARDBP, TBL2, TDG, TENM2, TERF2, TEX2,
TF, TFCP2, THOC2, TIA1, TIMM44, TMED10, TMEM131L, TMPO, TMPRSS11A, TNFRSF18, TNPO1, TNPO2, TNR, TNRC6C, TNS2, TOLLIP, TOPBP1, TP53, TPH1, TPP1, TRABD2A, TRAK1, TRAP1, TRIM33, TRIP11,
TRPM1, TRRAP, TUBA1A, TUBA1C, TUBA4A, TUBB, TUBB3, TUBB6, TUFM, TXN, U2AF2, UBA1, UBA52, UBC, UBTF, UPF1, UPF2, UQCRFS1, USP10, USP36, USP48, VAT1, VCP, WDFY3, WDR41,
WDR48, WIPF1, WNK1, XAB2, XKRX, XPO1, XPO5, XYLT1, YAF2, YIPF1, YKT6, ZBTB18, ZBTB40, ZC3H18, ZC3H7B, ZFHX3, ZMAT5, ZNF106, ZNF354B, ZNF541, ZNF586, ZNF703, ZNF740, ZNF768, ZZEF1

Link: http://www.ncbi.nlm.nih.gov/gene/23543
